Phenotype: normal protein deubiquitination following cellular response to methyl methanesulfonate during vegetative growth
Species: Schizosaccharomyces pombe
Database: PomBase single-locus phenotype annotations
Description: A cellular process phenotype observed in the vegetative growth phase of the life cycle in which the deubiquitination of one or more specific proteins, or of specific protein sites, is normal (i.e. indistinguishable from wild type) after cells have been exposed to methyl methanesulfonate.
Identifier: FYPO:0005675
Synonyms: normal protein deubiquitination following cellular response to MMS; normal protein deubiquitylation following cellular response to methyl methanesulfonate
Parent terms: is a normal protein modification during vegetative growth

Genes whose perturbation gives this phenotype (2):
- ubp16 (ubiquitin hydrolase Ubp16): ubp16delta (deletion, Western blot assay) PMID:27151298
- ubp2 (ubiquitin hydrolase Ubp2): ubp2delta (deletion, Western blot assay) PMID:27151298
